GO term: positive regulation of striated muscle cell differentiation
Species: Canis lupus familiaris
Database: Gene Ontology annotations
Description: Any process that activates or increases the frequency, rate or extent of striated muscle cell differentiation.
Identifier: GO:0051155
Synonyms: up regulation of striated muscle cell differentiation; up-regulation of striated muscle cell differentiation; upregulation of striated muscle cell differentiation
Parent terms: is a positive regulation of muscle cell differentiation; is a regulation of striated muscle cell differentiation
Regulates: positively regulates striated muscle cell differentiation
Child terms with annotated genes: positive regulation of myotube differentiation (8); positive regulation of skeletal muscle fiber development (7); positive regulation of sarcomere organization (3); positive regulation of cell growth involved in cardiac muscle cell development (1); positive regulation of cardiac muscle cell differentiation (5)
Aspect: biological process
Evidence codes: IEA electronic annotation

Genes annotated directly (1):
- MESP1 (mesoderm posterior bHLH transcription factor 1): involved in, IEA

Further genes annotated to more specific terms (22):
- ACTN3 (actinin alpha 3)
- ARRB2 (arrestin beta 2)
- ATP11A (ATPase phospholipid transporting 11A)
- BMP10 (bone morphogenetic protein 10)
- BMP4 (bone morphogenetic protein 4)
- CYP26B1 (cytochrome P450 family 26 subfamily B member 1)
- EDN1 (endothelin 1)
- GSK3B (glycogen synthase kinase 3 beta)
- LMOD3 (leiomodin 3)
- MAML1 (mastermind like transcriptional coactivator 1)
- MAPK14 (mitogen-activated protein kinase 14)
- MMP14 (matrix metallopeptidase 14)
- MYF5 (myogenic factor 5)
- MYF6 (myogenic factor 6)
- MYOCD (myocardin)
- MYOD1 (myogenic differentiation 1)
- MYOG (myogenin)
- PIEZO1 (piezo type mechanosensitive ion channel component 1)
- PROX1 (prospero homeobox 1)
- RBM24 (RNA binding motif protein 24)
- SHOX2 (SHOX homeobox 2)
- TGFB1 (transforming growth factor beta 1)
